Organism: Caenorhabditis elegans
Source: Gene Ontology annotations
Aspect: biological process
Evidence codes: IBA biological aspect of ancestor

Genes annotated directly (1):
- sqv-7 (UDP-sugar transporter sqv-7): involved in, IBA

Further genes annotated to more specific terms (14):
- hut-1 (UAA transporter)
- nstp-1 (UAA transporter)
- nstp-10 (GDP-fucose transporter;Sugar phosphate transporter domain-containing protein)
- nstp-2 (UDP-xylose and UDP-N-acetylglucosamine transporter)
- nstp-3 (UDP-galactose transporter)
- nstp-4 (UDP-N-acetylglucosamine/UDP-N-acetylgalactosaminetransporter nstp-4)
- nstp-5 (UDP-galactose transporter)
- nstp-6 (Nucleotide Sugar TransPorter family)
- nstp-7 (Nucleotide Sugar TransPorter family)
- nstp-8 (Nucleotide Sugar TransPorter family)
- nstp-9 (Sugar phosphate transporter domain-containing protein)
- srf-3 (UDP-galactose/UDP-N-acetylglucosamine transporter srf-3)
- ugtp-1 (UDP-galactose translocator 1)
- Y47G6A.7 (Sugar phosphate transporter domain-containing protein)

GO term: nucleotide-sugar transmembrane transport
The directed movement of nucleotide-sugars into, out of or within a cell, or between cells, by means of some agent such as a transporter or pore. Nucleotide-sugars are any nucleotide in which the distal phosphoric residue of a nucleoside 5'-diphosphate is in glycosidic linkage with a monosaccharide or monosaccharide derivative.
Identifier: GO:0015780
Parent terms: is a organophosphate ester transport; is a nucleobase-containing compound transport; is a transmembrane transport; is a carbohydrate derivative transport
Child terms with annotated genes: purine nucleotide-sugar transmembrane transport (2); pyrimidine nucleotide-sugar transmembrane transport (13)
